membrane protein proteolysis
Xenopus laevis, Gene Ontology annotations

The proteolytic cleavage of a transmembrane protein leading to the release of its intracellular or ecto-domains.

Identifier: GO:0033619
Parent terms: is a proteolysis
Child terms with annotated genes: membrane protein ectodomain proteolysis (5); membrane protein intracellular domain proteolysis (1)
Aspect: biological process
Evidence codes: IEA electronic annotation

Genes annotated directly (1):
- rhbdd1.L (rhomboid domain containing 1 L homeolog): acts upstream of or within, IEA

Further genes annotated to more specific terms (6):
psen1.L rbmx.S adam10.S psen2.S adam17.L adam17.S
